Transcription factor: ZBTB12 (zinc finger and BTB domain containing 12)
Species: Homo sapiens
Database: ChEA3 tissue library, retina
Content: genes co-expressed with the factor in samples of this tissue

Co-expressed genes (300):
TUBB, ATXN7L2, MACROH2A2, AGER, SEMA6C, MARCKSL1, CLK2, PBX2, RBM15B, AC093838.4, CNIH2, ZSCAN9, ZFTA, RALGDS, MEX3A, SEPHS1, SMARCD1, RBM4B, ING4, HNRNPA0, FOXN4, TEKT2, MAPK15, SRSF7, TUBB2B,
HDAC2, CPXM1, WDR48, SVBP, ATP6V1B1, BUD13, CCNA1, NPR2, RPL6, PABPN1, TUBA1A, PPOX, MLN, STMN1, ADGRA3, KDM1A, LPAR2, TP53I11, SETDB1, TRIM45, RCOR2, CACNG4, VANGL2, WDR6, TMEM218,
CREB3L4, HNRNPA1, TMSB15A, CENPV, EFS, RBM17, MAGED4B, NECAB2, LDAH, SRSF3, AGPAT4, CBX2, B4GALNT4, ODF2, RP11-96L14.8, POLB, HNRNPA1L2, NKAIN1, DYNLT1, RPS24, NAP1L4, EFNA3, CXCR4, ATAT1, EZH2,
RBM4, DDX39B, PCGF3, LMNB1, FXYD6, CNOT10, SYNGAP1, IP6K2, HCN3, LDB1, CCDC34, ZNF300, ACBD6, DXO, CRYGFP, ZNF251, CHD4, CCNL2, CIMIP1, DYNC1I2, DHX9, ACTL6B, GBA1LP, ZSCAN16, RP11-673C5.1,
RSPH9, MTMR9LP, SBK1, CPAP, HMGB1, DDAH2, ZNF22, RPS3A, TRO, COL9A1, DTX4, H3-3A, RBM8A, TSTD2, FBN3, NEK3, RNF5, FGFBP3, PAGR1, ZBTB39, NASP, BCL7A, MVB12B, POU4F3, NES,
BOD1, TMSB15B, HMGB3, MAGED4, ZNF692, UHRF2, STX18, PDE7A, MSH5-SAPCD1, PRRT2, PGBD1, PCDHB15, NVL, MACROH2A1, ZBTB5, GLI1, DPYSL5, CZIB, PTMA, PILRB, NRM, RFC4, DNALI1, ISLR2, ZNF311,
THBS3, ZNF202, VARS2, ARHGAP33, TMEM169, CCDC112, KIF15, EEF1G, VPS72, WDCP, USP21, JMJD7-PLA2G4B, GSTA4, YAE1, TAF11, STRIP1, ASTE1, EFNB3, MCM6, DCHS1, ZIC2, RPL4, MAML1, METTL17, LRRC55,
MTERF2, HMGB2, SLC7A3, FNBP1L, COL2A1, SHD, ZHX2, RNF10P1, ERCC3, WDR19, TARDBP, GDPD3, DHX15, NFYA, DDX11, CDK3, PNN, TRIM24, METTL3, CARMIL3, GAP43, CUX2, TMEFF1, ARGLU1, LUC7L,
AADAT, LYSMD4, ZNF691, APEX1, ZNF618, LRRN3, VDAC3, SMARCC1, CAVIN4, CDCA7, POU2F2, ACTL6A, TMEM121B, CDC7, SUPT20H, ING5, AC068134.10, VPS45, GPR161, CALM2, PLEKHO1, RIMS3, RPL11, GPC2, SOX11,
RCBTB2, H3P6, NHLH1, GPR173, FNDC5, RPL7, TCERG1, NAA40, RNF44, UNG, CCDC167, LOXL3, RPL5, RPL30, ILF2, LDLRAD3, STMN2, PTF1A, ACP1, ZSCAN26, STMN4, CATSPER4, LIMD2, LYSMD1, LBR,
OBI1, UBTD2, ZNF512, CYP2R1, PLPPR3, TAC1, NPPA, DNAI2, CCNJ, RAF1, SPSB4, BCL11A, VASH2, TRA2A, ZNF3, GPN1, TMTC4, CRACD, FXYD6-FXYD2, FANCG, TMEM178A, ZNF697, CDK5RAP3, DHX57, GREB1,
ADAM11, CRYGEP, MST1, HNRNPR, NCAN, CRMP1, USF1, RP11-551L14.8, HES6, AIF1L, CLEC18B, HNRNPK, CCDC188, TMEM198B, TEX14BP, GIGYF1, SCUBE3, ABCD4, PTPRO, LMBR1L, NYNRIN, PBRM1, SLIT1, CEP170, CCAR1
